Organism: Drosophila melanogaster
Source: Alliance of Genome Resources disease annotations
Evidence codes: IEA electronic annotation

Associated genes (2):
- ppk16 (pickpocket 16): implicated via orthology, IEA based on SCNN1B (Hsa)
- Nach (nach): implicated via orthology, IEA based on SCNN1B (Hsa)

Disease: bronchiectasis 1
A bronchiectasis that has material basis in mutation in the gene encoding the beta subunit of the epithelial sodium channel on chromosome 16p12.
Identifier: DOID:0080526
Synonyms: BESC1; bronchiectasis with or without elevated sweat chloride 1
Parent terms: is a autosomal dominant disease; is a bronchiectasis
